Organism: Rattus norvegicus
Source: Gene Ontology annotations
Aspect: molecular function
Evidence codes: IBA biological aspect of ancestor; IDA direct assay; IEA electronic annotation; IMP mutant phenotype; ISO sequence orthology; ISS sequence or structural similarity

Genes annotated directly (19):
- Kcne3: contributes to, IBA
- Kcna3: enables, IMP PMID:14602579; IBA
- Kcne5: contributes to, IBA
- Kcnc1: enables, IDA PMID:12954870; IBA; ISS PMID:2023941
- Kcna6: enables, IDA PMID:15618540; IBA; IEA; ISO
- Kcnb2: enables, IDA PMID:1550672; IDA PMID:20202934; IDA PMID:9305895; IEA; 1 more
- Kcna5: enables, IDA PMID:15618540; ISS; IBA; ISO
- Kcna1: enables, IMP PMID:14602579; IDA PMID:22206926; IDA PMID:8038169; ISS; 2 more
- Kcnb1: enables, IDA PMID:12065754; IDA PMID:12560340; IDA PMID:12954870; IDA PMID:1875913; 16 more
- Kcnq1: contributes to, ISO | enables, IDA PMID:11220365; ISO
- Kcne2: contributes to, IDA PMID:10219239; IBA; ISO
- Kcne1: contributes to, ISO | enables, IMP PMID:11810210; ISS; ISO
- Kcne4: contributes to, IBA
- Kcnh1: enables, IDA PMID:27516594; IDA PMID:31490124; ISS; IBA; 2 more
- Kcnc2: enables, IDA PMID:10482766; IDA PMID:11281123; IDA PMID:1879548; IDA PMID:2367536; 3 more
- Kcnh2: enables, ISO
- Kcnh5: enables, IDA PMID:10594062; IDA PMID:10882483; ISS; IEA; 1 more
- Kcnh8: enables, IDA PMID:9714851; IEA; ISO
- Kcna2: enables, IMP PMID:19713757; IBA; IEA

Genes annotated directly: enables, IBA (5):
Kcna10, Kcna4, Kcna7, Kcnc3, Kcnc4

Shown not to apply (1):
- Kcnb1 : enables, IDA PMID:8980147

GO term: delayed rectifier potassium channel activity
Enables the transmembrane transfer of a potassium ion by a delayed rectifying voltage-gated channel. A delayed rectifying current-voltage relation is one where channel activation kinetics are time-dependent, and inactivation is slow.
Identifier: GO:0005251
Parent terms: is a voltage-gated potassium channel activity
